Detection of Chemical Stimulus Involved in Sensory Perception of Bitter Taste (GO:0001580)
Homo sapiens, Enrichr library GO Biological Process 2026

Set type: genes annotated to a Gene Ontology biological process
Resource: http://www.geneontology.org/

Genes (38):
AZGP1 CA6 CST1 CST2 CST4 GNAT2 LPO PIGR PIP RTP1 RTP2 RTP3 RTP4 RTP5 TAS2R1 TAS2R10 TAS2R13 TAS2R14 TAS2R16 TAS2R19 TAS2R3 TAS2R30 TAS2R31 TAS2R38 TAS2R39
TAS2R4 TAS2R40 TAS2R41 TAS2R42 TAS2R43 TAS2R45 TAS2R46 TAS2R5 TAS2R50 TAS2R60 TAS2R7 TAS2R8 TAS2R9
